Disease: hereditary spastic paraplegia 10
Species: Homo sapiens
Database: GenCC gene-disease validity submissions
Identifier: MONDO:0011408

Genes (1):
- KIF5A (kinesin family member 5A): strong (autosomal dominant, Ambry Genetics); strong (autosomal dominant, Genomics England PanelApp); strong (autosomal dominant, Labcorp Genetics (formerly Invitae)) PMID:836070 PMID:10441583; supportive (autosomal dominant, Orphanet) PMID:21623771; 1 more
